Disease: sleep apnea
Species: Saccharomyces cerevisiae S288C
Database: Alliance of Genome Resources disease annotations
Description: A sleep disorder characterized by repeated cessation and commencing of breathing that repeatedly disrupts sleep.
Identifier: DOID:0050847
Synonyms: hypersomnia with periodic respiration; sleep apneas; sleep apnea syndrome; sleep disordered breathing; sleep hypopnea
Parent terms: is a Intrinsic Sleep Disorders; is a Apnea
Child terms with annotated genes: obstructive sleep apnea (2)
Evidence codes: IEA electronic annotation

Associated genes (1):
- SPT15 (TATA-binding protein): marker via orthology, IEA based on TBP (Hsa)

Further genes annotated to more specific terms (2):
- HMX1 (Hmx1p)
- STE6 (ATP-binding cassette a-factor transporter STE6)
